# MP_ABNORMAL_PROLINE_LEVEL

Organism: Mus musculus
Source: MSigDB 2026.2.Mm, Mammalian Phenotype Ontology

abnormal concentration of proline and/or its metabolic derivatives, derived from the amino acid L-glutamate

Members (7):
Aldh4a1, Aldh7a1, Arg1, Maf1, Prodh, Slc43a2, Whamm

Exact source: MP:0020236
